Set: TG(20:3n6/22:5(7Z,10Z,13Z,16Z,19Z)/20:4(8Z,11Z,14Z,17Z))
Species: Homo sapiens
Database: Harmonizome dataset HMDB Metabolites of Enzymes
Link: http://www.hmdb.ca/metabolites/HMDB53984
Set type: metabolite
Association: protein-metabolite associations by manual literature curation
Measurement: association by literature curation

Genes (34):
CEL, PLB1, CETP, SLC27A1, DGAT1, PNPLA3, LIPF, PNPLA4, CPT1A, MGLL, LPL, APOC3, MOGAT3, CES1, LIPA, LIPG, APOA1, PNLIP, PNLIPRP2, P4HB, DGAT2, APOA5, MTTP, APOE, CD36,
MOGAT1, CPT1B, CPT2, PNLIPRP1, MOGAT2, LIPE, LIPC, APOA4, APOB
